Relations of Homo sapiens TBL3 in curated interaction databases, through Pathway Commons

TBL3 interacts with AATF (BioGRID) [PMID 26344197, 31363146]; AFG2B (BioGRID) [PMID 33961781]; AHR (BioGRID/HPRD) [PMID 17392787]; ANLN (BioGRID) [PMID 31586073]; ANOS1 (BioGRID) [PMID 33961781]; APPBP2 (IntAct/BioGRID/HPRD) [PMID 16189514, 25416956]; ARHGAP24 (BioGRID) [PMID 36168627]; ARHGAP25 (IntAct/BioGRID) [PMID 26186194, 28514442, 33961781]; ARNT (HPRD) [PMID 17392787]; ATG7 (BioGRID) [PMID 33961781]; AURKB (IntAct/HPRD) [PMID 16169070]; BAG2 (BioGRID) [PMID 33961781]; BIRC3 (BioGRID) [PMID 30948266]; BMAL1 (BioGRID) [PMID 29871923]; BRCA1 (BioGRID) [PMID 26831064]; BRD3 (BioGRID) [PMID 30554943]; BRD4 (BioGRID) [PMID 30554943, 32416067]; BSG (BioGRID) [PMID 34709727]; C9orf78 (BioGRID) [PMID 35241646]; CACNB4 (IntAct/BioGRID/HPRD) [PMID 16169070]; CCNF (BioGRID) [PMID 33729478]; CDC34 (BioGRID) [PMID 29564676]; CDK9 (HPRD) [PMID 17255935]; CEP164 (IntAct/BioGRID) [PMID 26638075]; CFTR (IntAct) [PMID 36012204].
TBL3 interacts with CHCHD1 (BioGRID) [PMID 32877691]; CHD3 (BioGRID) [PMID 28977666]; CHD4 (BioGRID) [PMID 28977666]; CHMP4B (BioGRID) [PMID 31586073]; CHMP4C (BioGRID) [PMID 31586073]; CIB2 (BioGRID) [PMID 33961781]; CIT (BioGRID) [PMID 31586073]; CTAG1A (BioGRID) [PMID 33961781]; CTAG1B (BioGRID) [PMID 33961781]; CUL4B (BioGRID/HPRD) [PMID 17392787]; CUL7 (BioGRID) [PMID 24711643, 31343991]; DCAF13 (BioGRID) [PMID 26344197, 29499938]; DCPS (BioGRID) [PMID 29478914]; DDA1 (BioGRID) [PMID 37689310]; DDB1 (BioGRID) [PMID 17392787]; DDRGK1 (BioGRID) [PMID 32807901]; DDX18 (BioGRID) [PMID 26344197]; DDX24 (BioGRID) [PMID 26344197]; DDX56 (BioGRID) [PMID 26344197]; DHX30 (HPRD) [PMID 17255935]; DKC1 (BioGRID) [PMID 26344197]; DKKL1 (IntAct/BioGRID) [PMID 28514442, 33961781]; DNAJA2 (BioGRID) [PMID 33961781]; DNAJB6 (BioGRID) [PMID 33957083]; DNAJC17 (BioGRID) [PMID 33957083].
TBL3 interacts with DNAJC8 (BioGRID) [PMID 33957083]; DNAJC9 (BioGRID) [PMID 33957083]; DNASE2B (BioGRID) [PMID 26186194]; DOT1L (BioGRID) [PMID 35850772]; E2F4 (BioGRID) [PMID 35253629]; ECT2 (BioGRID) [PMID 31586073]; EED (BioGRID) [PMID 24457600]; EGFR (BioGRID) [PMID 24797263]; ESR1 (IntAct/BioGRID) [PMID 31527615]; ESR2 (BioGRID) [PMID 29509190]; EXOSC1 (IntAct/BioGRID) [PMID 26496610]; EXOSC10 (BioGRID) [PMID 29395067]; EXOSC4 (BioGRID) [PMID 33961781]; EXOSC5 (IntAct/BioGRID) [PMID 26496610]; FAIM (BioGRID) [PMID 33961781]; FAM43A (BioGRID) [PMID 26186194]; FBL (IntAct/BioGRID) [PMID 26344197, 29568061, 34079125]; FOXA1 (BioGRID) [PMID 27926873]; FTSJ3 (BioGRID) [PMID 26344197]; G3BP2 (IntAct) [PMID 34901782]; GOLGA7 (BioGRID) [PMID 33961781]; GPIHBP1 (BioGRID) [PMID 33961781]; GRSF1 (BioGRID) [PMID 32877691]; GTPBP4 (BioGRID) [PMID 26344197]; H4C1 (BioGRID) [PMID 30804502].
TBL3 interacts with H4C11 (BioGRID) [PMID 30804502]; H4C12 (BioGRID) [PMID 30804502]; H4C13 (BioGRID) [PMID 30804502]; H4C14 (BioGRID) [PMID 30804502]; H4C15 (BioGRID) [PMID 30804502]; H4C16 (BioGRID) [PMID 30804502]; H4C2 (BioGRID) [PMID 30804502]; H4C3 (BioGRID) [PMID 30804502]; H4C4 (BioGRID) [PMID 30804502]; H4C5 (BioGRID) [PMID 30804502]; H4C6 (BioGRID) [PMID 30804502]; H4C8 (BioGRID) [PMID 30804502]; H4C9 (BioGRID) [PMID 30804502]; HDAC1 (HPRD) [PMID 17255935]; HDAC3 (HPRD) [PMID 17255935]; HNRNPU (IntAct/BioGRID) [PMID 26496610]; HSD3B2 (IntAct/BioGRID) [PMID 28514442, 33961781]; IFI16 (IntAct/BioGRID) [PMID 25665578, 25693804, 31665637]; ITSN2 (IntAct/BioGRID/HPRD) [PMID 16169070]; JUN (IntAct) [PMID 25609649]; KIF14 (BioGRID) [PMID 31586073]; KIF20A (BioGRID) [PMID 31586073]; KIF23 (BioGRID) [PMID 31586073]; KLHL20 (BioGRID) [PMID 33961781]; KLK11 (BioGRID) [PMID 26186194].
TBL3 interacts with KRR1 (BioGRID) [PMID 26344197]; LGR4 (BioGRID) [PMID 24639526]; LMBR1L (BioGRID) [PMID 31073040]; LRRK2 (IntAct) [PMID 31046837]; MAGEB2 (BioGRID) [PMID 33961781]; MECOM (BioGRID) [PMID 30462309]; MEN1 (BioGRID) [PMID 35850772]; MKI67 (IntAct/BioGRID) [PMID 26949251]; MNDA (IntAct/BioGRID) [PMID 25665578]; MPHOSPH10 (BioGRID) [PMID 26344197]; MPHOSPH6 (BioGRID) [PMID 33961781]; MYBBP1A (HPRD) [PMID 17255935]; MYC (BioGRID) [PMID 29467282, 36424410]; NBR1 (BioGRID) [PMID 33545068]; NCBP2 (IntAct) [PMID 32960270]; NCOR1 (HPRD) [PMID 17255935]; NIFK (BioGRID) [PMID 26344197]; NOC2L (BioGRID) [PMID 26344197]; NOC3L (BioGRID) [PMID 26344197]; NOP56 (IntAct/BioGRID) [PMID 26344197, 26496610, 34079125]; NOP58 (BioGRID) [PMID 26344197]; NPM1 (BioGRID) [PMID 33961781, 35271311]; NR2C2 (BioGRID) [PMID 30463901]; NR2E3 (HPRD) [PMID 17255935]; NR3C1 (BioGRID) [PMID 31182584].
TBL3 interacts with NTRK1 (BioGRID) [PMID 25921289]; NUDC (IntAct) [PMID 25036637]; NUP43 (BioGRID) [PMID 37689310]; NUPR1 (BioGRID) [PMID 32780723]; OBSL1 (BioGRID) [PMID 24711643, 31343991]; PARP1 (BioGRID) [PMID 34079125]; PLEKHA4 (BioGRID) [PMID 31091453]; POLR1B (BioGRID) [PMID 26344197]; POLR1G (BioGRID) [PMID 34079125]; PPARD (BioGRID) [PMID 33961781]; PRC1 (BioGRID) [PMID 31586073]; PRDM16 (BioGRID) [PMID 30462309]; PRKN (BioGRID) [PMID 35509820]; PSEN1 (IntAct/BioGRID) [PMID 25959826]; PSPC1 (BioGRID) [PMID 35271311]; PUDP (BioGRID) [PMID 33961781]; PUM3 (BioGRID) [PMID 26344197]; PWP2 (BioGRID) [PMID 26344197, 33961781]; PYHIN1 (BioGRID) [PMID 28077445]; RARA (BioGRID) [PMID 33961781, 35271311]; RBBP4 (HPRD) [PMID 17255935]; RBBP7 (HPRD) [PMID 17255935]; RBL1 (HPRD) [PMID 17255935]; RBM4 (IntAct/BioGRID) [PMID 28514442, 33961781]; RBM4B (BioGRID) [PMID 33961781].
TBL3 interacts with RBX1 (HPRD) [PMID 17392787]; RC3H1 (BioGRID) [PMID 30209976]; RC3H2 (BioGRID) [PMID 30209976]; RHOBTB1 (BioGRID) [PMID 31871319]; RHOBTB2 (BioGRID) [PMID 31871319]; RNF4 (BioGRID) [PMID 29180619]; RP2 (BioGRID) [PMID 26186194]; RPL31 (BioGRID) [PMID 34079125]; RPL4 (BioGRID) [PMID 33961781]; RPS16 (BioGRID) [PMID 35271311]; RPS24 (BioGRID) [PMID 34079125]; RPS6 (IntAct/BioGRID) [PMID 29568061, 34079125]; RRP1B (IntAct) [PMID 20926688]; RRP8 (BioGRID) [PMID 33961781]; RRP9 (BioGRID) [PMID 26344197]; RTN1 (BioGRID) [PMID 33961781]; SCARNA22 (BioGRID) [PMID 22751105]; SEC61B (HPRD) [PMID 17392787]; SFN (IntAct/BioGRID/HPRD) [PMID 16189514]; SIN3A (HPRD) [PMID 17255935]; SIRT6 (BioGRID) [PMID 34244565]; SIRT7 (BioGRID) [PMID 22586326]; SNRNP40 (BioGRID) [PMID 37689310]; SOX2 (BioGRID) [PMID 34732716]; SRPK3 (IntAct/BioGRID) [PMID 32707033].
TBL3 interacts with STAU1 (BioGRID) [PMID 29395067, 30948266]; STIP1 (BioGRID) [PMID 33239621]; SURF6 (BioGRID) [PMID 33961781]; TECTB (BioGRID) [PMID 33961781]; TGOLN2 (BioGRID) [PMID 26186194]; TOMM70 (IntAct) [PMID 36217030]; TP53 (BioGRID) [PMID 32807901]; TRIM67 (BioGRID) [PMID 36215168]; TUBB (BioGRID) [PMID 33961781, 34079125]; URM1 (IntAct/HPRD) [PMID 16169070]; USP11 (IntAct/HPRD) [PMID 16169070]; USP14 (BioGRID) [PMID 30425250]; USP36 (IntAct/BioGRID) [PMID 19615732]; UTP15 (BioGRID) [PMID 26344197]; WDR3 (BioGRID) [PMID 26344197, 35271311]; WDR36 (BioGRID) [PMID 26344197, 33961781]; WDR5 (BioGRID) [PMID 33022573]; WIF1 (BioGRID) [PMID 33961781]; WWP2 (BioGRID) [PMID 31048545]; XRN2 (BioGRID) [PMID 29395067]; ZC3H18 (BioGRID) [PMID 29298432]; ZNF746 (BioGRID) [PMID 25315684].
TBL3 is in a complex with AHR (CORUM) [PMID 17392787]; ARNT (CORUM) [PMID 17392787]; CUL4B (CORUM) [PMID 17392787]; DDB1 (CORUM) [PMID 17392787]; PWP2 (IntAct) [PMID 14681455, 34516797, 35441050]; RBX1 (CORUM) [PMID 17392787]; UTP18 (IntAct) [PMID 14681455, 34516797, 35441050]; UTP6 (IntAct) [PMID 14681455, 34516797, 35441050]; WDR3 (IntAct) [PMID 14681455, 34516797, 35441050]; WDR36 (IntAct) [PMID 14681455, 34516797, 35441050].